# pyruvate fermentation to acetate

Organism: Schizosaccharomyces pombe
Source: Gene Ontology annotations
Aspect: biological process
Evidence codes: IC inferred by curator

The anaerobic chemical reactions and pathways resulting in the breakdown of acetate, yielding energy in the form of ATP.

Genes annotated directly (1):
- atd1 (aldehyde dehydrogenase): involved in, IC

Identifier: GO:0019654
Parent terms: is a acetate metabolic process; is a pyruvate fermentation
